Organism: Homo sapiens
Source: Harmonizome dataset GeneRIF Biological Term Annotations
Set type: biological term
Association: gene-biological term associations from literature-supported statements describing functions of genes
Measurement: association by literature curation

Genes (8):
- AKT1 (AKT serine/threonine kinase 1)
- AQP1 (aquaporin 1 (Colton blood group))
- FLT1 (fms related receptor tyrosine kinase 1)
- HRAS (HRas proto-oncogene, GTPase)
- MMP2 (matrix metallopeptidase 2)
- MMP9 (matrix metallopeptidase 9)
- PGF (placental growth factor)
- VEGFA (vascular endothelial growth factor A)

Gene list: subdural
